microRNA set: MECOM
Species: Homo sapiens
Database: miEAA, TransmiR Transcription factors precursor

microRNAs (1):
hsa-mir-1-2
